Organism: Homo sapiens
Source: Harmonizome dataset HMDB Metabolites of Enzymes
Set type: metabolite
Association: protein-metabolite associations by manual literature curation
Measurement: association by literature curation

Genes (34):
- APOA1 (apolipoprotein A1)
- APOA4 (apolipoprotein A4)
- APOA5 (apolipoprotein A5)
- APOB (apolipoprotein B)
- APOC3 (apolipoprotein C3)
- APOE (apolipoprotein E)
- CD36 (CD36 molecule (CD36 blood group))
- CEL (carboxyl ester lipase)
- CES1 (carboxylesterase 1)
- CETP (cholesteryl ester transfer protein)
- CPT1A (carnitine palmitoyltransferase 1A)
- CPT1B (carnitine palmitoyltransferase 1B)
- CPT2 (carnitine palmitoyltransferase 2)
- DGAT1 (diacylglycerol O-acyltransferase 1)
- DGAT2 (diacylglycerol O-acyltransferase 2)
- LIPA (lipase A, lysosomal acid type)
- LIPC (lipase C, hepatic type)
- LIPE (lipase E, hormone sensitive type)
- LIPF (lipase F, gastric type)
- LIPG (lipase G, endothelial type)
- LPL (lipoprotein lipase)
- MGLL (monoglyceride lipase)
- MOGAT1 (monoacylglycerol O-acyltransferase 1)
- MOGAT2 (monoacylglycerol O-acyltransferase 2)
- MOGAT3 (monoacylglycerol O-acyltransferase 3)
- MTTP (microsomal triglyceride transfer protein)
- P4HB (prolyl 4-hydroxylase subunit beta)
- PLB1 (phospholipase B1)
- PNLIP (pancreatic lipase)
- PNLIPRP1 (pancreatic lipase related protein 1)
- PNLIPRP2 (pancreatic lipase related protein 2 (gene/pseudogene))
- PNPLA3 (patatin like domain 3, 1-acylglycerol-3-phosphate O-acyltransferase)
- PNPLA4 (patatin like domain 4, phospholipase and triacylglycerol lipase)
- SLC27A1 (solute carrier family 27 member 1)

Gene set: TG(20:1(11Z)/22:2(13Z,16Z)/20:2n6)
Link: http://www.hmdb.ca/metabolites/HMDB50686
